Organism: Homo sapiens
Source: Harmonizome dataset Sanger Dependency Map Cancer Cell Line Proteomics
Set type: cell line
Association: gene-cell line associations by differential expression of genes across cell lines
Measurement: protein expression by mass spectrometry

Higher abundance (98):
- ABT1 (activator of basal transcription 1)
- ADGRL2 (adhesion G protein-coupled receptor L2)
- ARHGAP30 (Rho GTPase activating protein 30)
- BAZ1B (bromodomain adjacent to zinc finger domain 1B)
- BOD1L1 (biorientation of chromosomes in cell division 1 like 1)
- BTAF1 (B-TFIID TATA-box binding protein associated factor 1)
- C2CD2L (C2CD2 like)
- CBX1 (chromobox 1)
- CBX8 (chromobox 8)
- CCDC167 (coiled-coil domain containing 167)
- CCDC59 (coiled-coil domain containing 59)
- CEBPZ (CCAAT enhancer binding protein zeta)
- CEP44 (centrosomal protein 44)
- COIL (coilin)
- COX7C (cytochrome c oxidase subunit 7C)
- COXFA4 (cytochrome c oxidase associated subunit FA4)
- CYP51A1 (cytochrome P450 family 51 subfamily A member 1)
- DBN1 (drebrin 1)
- DDX10 (DEAD-box helicase 10)
- DDX5 (DEAD-box helicase 5)
- DDX52 (DExD-box helicase 52)
- DHX9 (DExH-box helicase 9)
- DMAP1 (DNA methyltransferase 1 associated protein 1)
- EFTUD2 (elongation factor Tu GTP binding domain containing 2)
- ESF1 (ESF1 nucleolar pre-rRNA processing protein)
- GTF3C2 (general transcription factor IIIC subunit 2)
- GTPBP3 (GTP binding protein 3, mitochondrial)
- HADHA (hydroxyacyl-CoA dehydrogenase trifunctional multienzyme complex subunit alpha)
- HADHB (hydroxyacyl-CoA dehydrogenase trifunctional multienzyme complex subunit beta)
- HEATR1 (HEAT repeat containing 1)
- HNRNPA0 (heterogeneous nuclear ribonucleoprotein A0)
- HNRNPH1 (heterogeneous nuclear ribonucleoprotein H1)
- HNRNPU (heterogeneous nuclear ribonucleoprotein U)
- IARS2 (isoleucyl-tRNA synthetase 2, mitochondrial)
- ISOC1 (isochorismatase domain containing 1)
- KCTD12 (potassium channel tetramerization domain containing 12)
- KIF20A (kinesin family member 20A)
- KRT1 (keratin 1)
- KRT10 (keratin 10)
- KRT2 (keratin 2)
- KRT77 (keratin 77)
- LCLAT1 (lysocardiolipin acyltransferase 1)
- LDAH (lipid droplet associated hydrolase)
- LOC105373349 (uncharacterized LOC105373349)
- MATR3 (matrin 3)
- MBLAC2 (metallo-beta-lactamase domain containing 2)
- MDC1 (mediator of DNA damage checkpoint 1)
- MIB1 (MIB E3 ubiquitin protein ligase 1)
- MRPL24 (mitochondrial ribosomal protein L24)
- MRPS7 (mitochondrial ribosomal protein S7)
- MT-CO2 (mitochondrially encoded cytochrome c oxidase II)
- MTRF1L (mitochondrial translation release factor 1 like)
- MYH10 (myosin heavy chain 10)
- NDUFA10 (NADH:ubiquinone oxidoreductase subunit A10)
- NDUFA12 (NADH:ubiquinone oxidoreductase subunit A12)
- NDUFAB1 (NADH:ubiquinone oxidoreductase subunit AB1)
- NDUFB3 (NADH:ubiquinone oxidoreductase subunit B3)
- NDUFB9 (NADH:ubiquinone oxidoreductase subunit B9)
- NDUFS1 (NADH:ubiquinone oxidoreductase core subunit S1)
- NDUFS3 (NADH:ubiquinone oxidoreductase core subunit S3)
- NDUFS4 (NADH:ubiquinone oxidoreductase subunit S4)
- NDUFV1 (NADH:ubiquinone oxidoreductase core subunit V1)
- NDUFV2 (NADH:ubiquinone oxidoreductase core subunit V2)
- NDUFV3 (NADH:ubiquinone oxidoreductase subunit V3)
- NOL11 (nucleolar protein 11)
- NOL7 (nucleolar protein 7)
- NOP9 (NOP9 nucleolar protein)
- NSA2 (NSA2 ribosome biogenesis factor)
- OSGEPL1 (O-sialoglycoprotein endopeptidase like 1)
- PAXIP1 (PAX interacting protein 1)
- PPP4R2 (protein phosphatase 4 regulatory subunit 2)
- PRPSAP1 (phosphoribosyl pyrophosphate synthetase associated protein 1)
- PSPC1 (paraspeckle component 1)
- RBM12B (RNA binding motif protein 12B)
- RBM14 (RNA binding motif protein 14)
- RBM34 (RNA binding motif protein 34)
- RBM4 (RNA binding motif protein 4)
- RRP9 (ribosomal RNA processing 9, U3 small nucleolar RNA binding protein)
- SAFB2 (scaffold attachment factor B2)
- SMARCA5 (SNF2 related chromatin remodeling ATPase 5)
- SMC5 (structural maintenance of chromosomes 5)
- SRFBP1 (serum response factor binding protein 1)
- SRSF7 (serine and arginine rich splicing factor 7)
- STK10 (serine/threonine kinase 10)
- TAB1 (TGF-beta activated kinase 1 (MAP3K7) binding protein 1)
- TFB2M (transcription factor B2, mitochondrial)
- TRA2A (transformer 2 alpha homolog)
- TRAP1 (TNF receptor associated protein 1)
- TRIM32 (tripartite motif containing 32)
- TRIO (trio Rho guanine nucleotide exchange factor)
- UBTF (upstream binding transcription factor)
- UTP15 (UTP15 small subunit processome component)
- UTP18 (UTP18 small subunit processome component)
- WDR12 (WD repeat domain 12)
- WDR43 (WD repeat domain 43)
- WRN (WRN RecQ like helicase)
- ZNF512 (zinc finger protein 512)
- ZNF692 (zinc finger protein 692)

Lower abundance (98):
- ABCB7 (ATP binding cassette subfamily B member 7)
- ABI1 (abl interactor 1)
- ACOX3 (acyl-CoA oxidase 3, pristanoyl)
- ACP2 (acid phosphatase 2, lysosomal)
- ACSL4 (acyl-CoA synthetase long chain family member 4)
- ADGRE5 (adhesion G protein-coupled receptor E5)
- ARHGEF1 (Rho guanine nucleotide exchange factor 1)
- ARPC5L (actin related protein 2/3 complex subunit 5 like)
- ASCC2 (activating signal cointegrator 1 complex subunit 2)
- ATN1 (atrophin 1)
- ATP2A1 (ATPase sarcoplasmic/endoplasmic reticulum Ca2+ transporting 1)
- ATP6V1D (ATPase H+ transporting V1 subunit D)
- BEND3 (BEN domain containing 3)
- BKGD (beta-keto-L-gulonate decarboxylase)
- BUB1B (BUB1 mitotic checkpoint serine/threonine kinase B)
- C6orf120 (chromosome 6 open reading frame 120)
- CASK (calcium/calmodulin dependent serine protein kinase)
- CC2D1A (coiled-coil and C2 domain containing 1A)
- CCDC134 (coiled-coil domain containing 134)
- CD2AP (CD2 associated protein)
- CDK12 (cyclin dependent kinase 12)
- CHTOP (chromatin target of PRMT1)
- CLDN12 (claudin 12)
- CLINT1 (clathrin interactor 1)
- DAG1 (dystroglycan 1)
- DNAJB1 (DnaJ heat shock protein family (Hsp40) member B1)
- DNAJC30 (DnaJ heat shock protein family (Hsp40) member C30)
- DPAGT1 (dolichyl-phosphate N-acetylglucosaminephosphotransferase 1)
- ELP3 (elongator acetyltransferase complex subunit 3)
- EPB41L5 (erythrocyte membrane protein band 4.1 like 5)
- EPHA2 (EPH receptor A2)
- FNDC3B (fibronectin type III domain containing 3B)
- FOSL1 (FOS like 1, AP-1 transcription factor subunit)
- GABARAPL2 (GABA type A receptor associated protein like 2)
- GCLM (glutamate-cysteine ligase modifier subunit)
- HIP1R (huntingtin interacting protein 1 related)
- HLA-C (major histocompatibility complex, class I, C)
- IDH3G (isocitrate dehydrogenase (NAD(+)) 3 non-catalytic subunit gamma)
- INTS4 (integrator complex subunit 4)
- IQGAP1 (IQ motif containing GTPase activating protein 1)
- IRAK1 (interleukin 1 receptor associated kinase 1)
- LAMP2 (lysosome associated membrane protein 2)
- LAMTOR2 (late endosomal/lysosomal adaptor, MAPK and MTOR activator 2)
- LOC101060177
- LRSAM1 (leucine rich repeat and sterile alpha motif containing 1)
- MANSC1 (MANSC domain containing 1)
- MAP1S (microtubule associated protein 1S)
- MAP2K2 (mitogen-activated protein kinase kinase 2)
- MKRN2 (makorin ring finger protein 2)
- MTFR1L (mitochondrial fission regulator 1 like)
- MUC20 (mucin 20, cell surface associated)
- NCEH1 (neutral cholesterol ester hydrolase 1)
- NCOA1 (nuclear receptor coactivator 1)
- NEMF (nuclear export mediator factor)
- NUBP1 (NUBP iron-sulfur cluster assembly factor 1, cytosolic)
- OGFR (opioid growth factor receptor)
- OSBP (oxysterol binding protein)
- PAAF1 (proteasomal ATPase associated factor 1)
- PHRF1 (PHD and ring finger domains 1)
- PML (PML nuclear body scaffold)
- POLE (DNA polymerase epsilon, catalytic subunit)
- PSMD6 (proteasome 26S subunit, non-ATPase 6)
- PSMD7 (proteasome 26S subunit, non-ATPase 7)
- PTPN23 (protein tyrosine phosphatase non-receptor type 23)
- PTPRN2 (protein tyrosine phosphatase receptor type N2)
- RABEP1 (rabaptin, RAB GTPase binding effector protein 1)
- RHOT1 (ras homolog family member T1)
- RNF113A (ring finger protein 113A)
- RPE (ribulose-5-phosphate-3-epimerase)
- RPS6KB1 (ribosomal protein S6 kinase B1)
- SCG2 (secretogranin II)
- SERF2 (small EDRK-rich factor 2)
- SETD3 (SET domain containing 3, actin N3(tau)-histidine methyltransferase)
- SHC1 (SHC adaptor protein 1)
- SMAP1 (small ArfGAP 1)
- SP1 (Sp1 transcription factor)
- SPG21 (SPG21 abhydrolase domain containing, maspardin)
- STRN3 (striatin 3)
- STRN4 (striatin 4)
- STX6 (syntaxin 6)
- SYT5 (synaptotagmin 5)
- TBC1D15 (TBC1 domain family member 15)
- TEX2 (testis expressed 2)
- THUMPD1 (THUMP domain 1 NAT10 acetyltransferase adaptor)
- TIMM10 (translocase of inner mitochondrial membrane 10)
- TMEM184C (transmembrane protein 184C)
- TRMT61A (tRNA methyltransferase 61A)
- TRO (trophinin)
- TSLIG2 (tRNA splicing ligase complex subunit 2)
- TXNDC15 (thioredoxin domain containing 15)
- UBE2E1 (ubiquitin conjugating enzyme E2 E1)
- UBE3A (ubiquitin protein ligase E3A)
- UNG (uracil DNA glycosylase)
- USP47 (ubiquitin specific peptidase 47)
- VMA21 (vacuolar ATPase assembly factor VMA21)
- WBP4 (WW domain binding protein 4)
- WDHD1 (WD repeat and HMG-box DNA binding protein 1)
- ZC2HC1A (zinc finger C2HC-type containing 1A)

Gene set: NB69
cell line derived from Neuroblastoma Tumour (Cell Model Passports, SIDM00244)
Link: https://cellmodelpassports.sanger.ac.uk/passports/SIDM00244
